import into cell
Rattus norvegicus, Gene Ontology annotations

The directed movement of some substance from outside of a cell into a cell. This may occur via transport across the plasma membrane or via endocytosis.

Identifier: GO:0098657
Parent terms: is a transport
Child terms with annotated genes: neurotransmitter uptake (28); endocytosis (439); long-chain fatty acid import into cell (14); vitamin A import into cell (2); import across plasma membrane (193)
Aspect: biological process
Further genes annotated only to more specific terms: 651
Evidence codes: IMP mutant phenotype; ISO sequence orthology

Genes annotated directly (3):
- Trem2 (triggering receptor expressed on myeloid cells 2): involved in, ISO
- Slco1b2 (solute carrier organic anion transporter family member 1B2): acts upstream of or within, ISO
- Itga4 (integrin subunit alpha 4): involved in, IMP PMID:20124479
